Gene set: Midazolam
Species: Homo sapiens
Database: Enrichr library IDG Drug Targets 2022
Set type: protein targets of a drug or compound
Resource: https://drugcentral.org/

Genes (20):
- TRHR (thyrotropin releasing hormone receptor)
- CYP3A4 (cytochrome P450 family 3 subfamily A member 4)
- GABRQ (gamma-aminobutyric acid type A receptor subunit theta)
- GABRG2 (gamma-aminobutyric acid type A receptor subunit gamma2)
- GABRA3 (gamma-aminobutyric acid type A receptor subunit alpha3)
- GABRE (gamma-aminobutyric acid type A receptor subunit epsilon)
- TSPO (translocator protein)
- GABRG3 (gamma-aminobutyric acid type A receptor subunit gamma3)
- GABRG1 (gamma-aminobutyric acid type A receptor subunit gamma1)
- GABRB2 (gamma-aminobutyric acid type A receptor subunit beta2)
- GABRA6 (gamma-aminobutyric acid type A receptor subunit alpha6)
- GABRP (gamma-aminobutyric acid type A receptor subunit pi)
- GABRD (gamma-aminobutyric acid type A receptor subunit delta)
- GABRA1 (gamma-aminobutyric acid type A receptor subunit alpha1)
- GABRA5 (gamma-aminobutyric acid type A receptor subunit alpha5)
- GABRB1 (gamma-aminobutyric acid type A receptor subunit beta1)
- GABRB3 (gamma-aminobutyric acid type A receptor subunit beta3)
- ABCB1 (ATP binding cassette subfamily B member 1)
- GABRA4 (gamma-aminobutyric acid type A receptor subunit alpha4)
- GABRA2 (gamma-aminobutyric acid type A receptor subunit alpha2)
